GO term: Norrin signaling pathway
Species: Xenopus laevis
Database: Gene Ontology annotations
Description: The series of molecular signals initiated by binding of the cysteine knot protein Norrin to a Frizzled 4 (Fzd4) family receptor on the surface of the target cell and ending with a change in cell state.
Identifier: GO:0110135
Parent terms: is a cell surface receptor signaling pathway
Aspect: biological process
Evidence codes: IEA electronic annotation

Genes annotated directly (2):
- ndp.S (norrin cystine knot growth factor NDP S homeolog): acts upstream of or within, IEA
- ndp.L (norrin cystine knot growth factor NDP L homeolog): acts upstream of or within, IEA
